GO term: negative regulation of protein localization to nucleus
Species: Bos taurus
Database: Gene Ontology annotations
Description: Any process that stops, prevents or reduces the frequency, rate or extent of protein localization to nucleus.
Identifier: GO:1900181
Synonyms: down regulation of protein localisation to nucleus; down regulation of protein localization in cell nucleus; down regulation of protein localization in nucleus; down regulation of protein localization to nucleus; down-regulation of protein localisation to nucleus; down-regulation of protein localization in cell nucleus
Parent terms: is a regulation of protein localization to nucleus; is a negative regulation of protein localization
Regulates: negatively regulates protein localization to nucleus
Child terms with annotated genes: negative regulation of protein import into nucleus (7); negative regulation of protein localization to nucleolus (1)
Aspect: biological process
Evidence codes: IBA biological aspect of ancestor; IEA electronic annotation; ISS sequence or structural similarity

Genes annotated directly (4):
- CLDN18 (claudin 18): involved in, ISS
- CTNNA1 (catenin alpha 1): involved in, ISS
- ILRUN (inflammation and lipid regulator with UBA-like and NBR1-like domains): involved in, IBA
- TMEM98 (transmembrane protein 98): involved in, IEA; ISS

Genes annotated directly: involved in, IEA (6):
- SIN3A (SIN3 transcription regulator family member A)
- YWHAZ (tyrosine 3-monooxygenase/tryptophan 5-monooxygenase activation protein zeta)
- LATS2 (large tumor suppressor kinase 2)
- LATS1 (large tumor suppressor kinase 1)
- MARK3 (microtubule affinity regulating kinase 3)
- MTOR (mechanistic target of rapamycin kinase)

Further genes annotated to more specific terms (8):
APOD, CABP1, CHP1, FERMT1, POLR1A, RAB23, UFM1, YWHAB
